# SP1 (Sp1 transcription factor) (part 3 of 9)

Organism: Homo sapiens
Source: UniBind robust binding sites
Method: ChIP-seq peaks with a well-placed motif match, within 1000 bases of a transcription start site; from most of the collection's experiments

Genes with a site, most supported first, continued:
TMEM167B-DT, SARS1, KCNC4, LAMTOR5, LAMTOR5-AS1, INKA2, INKA2-AS1, PPM1J, ENSG00000261595, PHTF1, CD58, IGSF3, CD101-AS1, SRGAP2C, RUMY2, PRKAB2, ENSG00000180867, AC242426.2, MCL1, LOC107985203, ENSA, LOC112268239, GABPB2, POGZ, TUFT1,
AL365436.2, ATP8B2, IL6R, ADAR, CKS1B, ADAM15, EFNA3, EFNA1, HCN3, AL353807.2, GON4L, SYT11, ARHGEF2, ARHGEF2-AS2, LAMTOR2, NES, METTL25B, ISG20L2, ENSG00000227295, DUSP23, IGSF9, PEA15, DEDD, NOS1AP, PBX1,
ALDH9A1, ENSG00000215838, UCK2, TMCO1, POGK, CREG1, TIPRL, BLZF1, NME7, METTL13, PRDX6, PRDX6-AS1, RALGPS2, CEP350, AL353708.1, QSOX1, STX6, IER5, ENSG00000289589, GLUL, RGS16, DHX9, ENSG00000287808, C1orf21, C1orf21-DT,
ZNF281, NAV1, SHISA4, RNPEP, PPP1R12B, KDM5B, CYB5R1, BTG2, BTG2-DT, PFKFB2, C1orf74, IRF6, ENSG00000289700, PACC1, ATF3, NSL1, TATDN3, HLX, HLX-AS1, ENSG00000289142, DNAH14, EPHX1, AL591895.1, SNAP47, NUP133,
ENSG00000223635, GALNT2, PGBD5, LOC124904544, COG2, C1orf198, ENSG00000223393, FAM89A, EGLN1, DISC1, MAP3K21, COA6, COA6-AS1, LOC124904559, EXO1, ENSG00000288723, CEP170, AKT3, COX20, BX323046.2, AHCTF1, ZNF695, ZNF670-ZNF695, ZNF670, PFKFB3-AS1,
GATA3-AS1, MCM10, PHYH, SEPHS1, FAM107B, SUV39H2, ENSG00000272853, MEIG1, RSU1, LOC105376435, HACD1, MLLT10, ABI1, PARD3, CCNY, ENSG00000271335, ZNF25, ZNF25-DT, ZNF33A, ZNF487, IPMK, UBE2D1, RHOBTB1, RTKN2, HERC4,
DDX50, TSPAN15, EIF4EBP2, PCBD1, UNC5B, MCU, P4HA1, ANXA7, POFUT4, ENSG00000279689, VDAC2, ENSG00000272692, AC010997.5, RPS24, TMEM254, ENSG00000230091, GHITM, BMPR1A, AC067750.1, MINPP1, MIR4678, ENSG00000286445, LIPA, HHEX, ZDHHC16,
EXOSC1, ZFYVE27, R3HCC1L, ENTPD7, AL133353.1, COX15, CUTC, ENSG00000285932, DNMBP, BLOC1S2, SCD, ENSG00000231188, SEMA4G, PDZD7, PPRC1, CUEDC2, C10orf95-AS1, SLC68A1, TRIM8, ARL3, SFXN2, XPNPEP1, ADD3, ADD3-AS1, SMC3,
PDCD4, ENSG00000203497, CASP7, ADRB1, DENND10, IKZF5, ACADSB, DOCK1, EBF3, GLRX3, DPYSL4, FUOM, MTG1, PGGHG, PTDSS2, MIR210, MIR210HG, PHRF1, TALDO1, GATD1, GATD1-DT, CEND1, SLC25A22, PANO1, RPLP2,
POLR2L, CHID1, TOLLIP, TOLLIP-DT, CTSD, AC068580.1, ENSG00000250644, TRPM5, KCNQ1, PHLDA2, FAM86GP, ART5, RHOG, TRIM66, RPL27A, WEE1, SBF2-AS1, ADM, BTBD10, AC021269.3, PIK3C2A, UEVLD, SPTY2D1, NAV2, ENSG00000270607,
HTATIP2, CSTF3, CSTF3-DT, CAT, CD44, CD44-DT, LDLRAD3, TTC17, AC087276.2, PEX16, LARGE2, ENSG00000289990, AMBRA1, FNBP4, AP000781.1, SLC43A1, CLP1, PATL1, MRPL16, FADS2, AHNAK, EEF1G, ENSG00000289562, MTA2, SNORA57,
CSKMT, ENSG00000255432, C11orf98, HNRNPUL2, POLR2G, RCOR2, COX8A, ENSG00000256100, MACROD1, NRXN2, SF1, ENSG00000269038, MAP4K2, SYVN1, FRMD8, ENSG00000289883, AP000769.2, SCYL1, FAM89B, SIPA1, RELA, RELA-DT, SNX32, MUS81, ENSG00000289560,
RBM14, RBM14-RBM4, LRFN4, ANKRD13D, PPP1CA, CORO1B, AIP, PITPNM1, GSTP1, TCIRG1, ENSG00000289908, FGF19, RAB6A, AP002770.1, MRPL48, UCP2, AP003717.4, C2CD3, PPME1, PGM2L1, AP001085.1, LIPT2, LIPT2-AS1, SPCS2, XRRA1,
NEU3, THAP12, GVQW3, CAPN5, AQP11, PRCP, MRE11, ANKRD49, CWC15, KDM4D, YAP1-DT, DCUN1D5, DYNC2H1, ACAT1, AP002433.1, CFAP68, FDXACB1, ENSG00000258529, PTS, LINC02762, USP28, CADM1, BUD13, BUD13-DT, ZPR1,
PAFAH1B2, ENSG00000254678, SIDT2, BCL9L, CENATAC, ENSG00000255121, HYOU1, VPS11, LOC124902769, USP2-AS1, ZNF202, ENSG00000290080, ENSG00000255045, ENSG00000149557, ST3GAL4, GSEC, NFRKB, ZBTB44-DT, ZBTB44, AP000911.1, GLB1L2, WNK1, DCP1B, AC005342.1, ENSG00000256030,
CD9, GAPDH, USP5, EMG1, PHB2, ENSG00000290146, PEX5, AC018653.1, CREBL2, H4C16, DERA, AEBP2, LDHB, ENSG00000285854, CMAS, RASSF8, RASSF8-AS1, ITPR2, INTS13, FGFR1OP2, CCDC91, AC022364.1, SINHCAF, RESF1, ENSG00000255760,
ALG10B, KIF21A, PPHLN1, TWF1, ENSG00000289229, ARID2, HDAC7, CACNB3, RHEBL1, TUBA1A, TROAP, SPATS2, KCNH3, AC020612.4, COX14, AC074032.1, SLC4A8-AS1, ACVR1B, ATG101, CSAD, ZNF740, PCBP2, AC079313.2, ZNF385A, PA2G4,
MYL6B, NABP2, ANKRD52, SPRYD4, R3HDM2, R3HDM2-DT, ATP23, KICS2, ENSG00000243024, XPOT, RASSF3, MIR3913-1, MIR3913-2, CSRP2, AC124784.1, E2F7, SYT1, PAWR, RLIG1, ENSG00000139323, BTG1, ENSG00000245904, UBE2N, SOCS2, SOCS2-AS1,
NDUFA12, NEDD1, ENSG00000257489, GOLGA2P5, DRAM1, TXNRD1, NOPCHAP1, CKAP4, TCP11L2, POLR3B, RIC8B, ENSG00000257545, PRDM4, SSH1, ARPC3, VPS29, RAD9B, ENSG00000278993, PPTC7, ALDH2, RFC5, SUDS3, LOC124903031, PRKAB1-AS1, RAB35,
RAB35-AS1, CABP1, CABP1-DT, AC084018.1, PSMD9, ENSG00000256950, AC069503.4, ZCCHC8, AC127002.2, ARL6IP4, DDX55, GTF2H3, EIF2B1, CCDC92, ZNF664, SCARB1, TMEM132B, STX2, SFSWAP, AC137590.2, AC138466.1, LINC02361, ANKLE2, SAP18, LOC124900339,
SKA3, MRPL57, CPAP, WASF3, SLC7A1, KATNAL1, ENSG00000225039, UBE2L5, ALG5, FOXO1, DGKH, AKAP11, ENSG00000225727, COG3, ZC3H13, CPB2-AS1, NUDT15, DLEU2, MRPS31P5, SUGT1, SUGT1-DT, TBC1D4, MYCBP2, LOC127898562, SLAIN1,
MIR3665, TGDS, TEX30, ARHGEF7, AL353704.1, PARP2, AL355075.4, RPPH1, ZNF219, SUPT16H, LOC107984643, MRPL52, LRP10, HAUS4, MIR4707, ENSG00000280129, CDH24, LOC105370705, PABPN1, DHRS4, DHRS4-AS1, CARMIL3, NFATC4, CBLN3, SDR39U1,
ENSG00000258744, G2E3, AP4S1, STRN3, ARHGAP5, CDKL1, AL359397.1, FRMD6, ENSG00000258537, ERO1A, FERMT2, AL352979.4, DDHD1, DDHD1-DT, DLGAP5, ATG14, TRMT5, SLC38A6, HSPA2-AS1, HSPA2, PLEKHG3, SPTB, ENSG00000288779, MAX, PALS1,
DCAF5, MED6, SIPA1L1, ZFYVE1, PSEN1, RIOX1, PNMA1, MIDEAS, ZNF410, ABCD4, PGF, ACYP1, PTPN21, ZC3H14, TDP1, PPP4R4, C14orf132, EVL, ENSG00000258982, DYNC1H1, ANKRD9, ENSG00000289207, BAG5, COA8, ENSG00000256500,
KIF26A, ENSG00000258748, MIR4710, INF2, NUDT14, ENSG00000257622, BTBD6, CYFIP1, OCA2, TJP1, AC022613.2, LPCAT4, MEIS2, SPRED1, GPR176, GPR176-DT, EIF2AK4, BMF, DNAJC17, ZFYVE19, ENSG00000251161, INO80, EXD1, CHP1, CCNDBP1,
AC068724.1, LOC124903478, SERINC4, HYPK, CTDSPL2, ENSG00000259595, RAB27A, LINC03065, TCF12, ENSG00000285253, TCF12-DT, SNX22, DIS3L, DIS3L-AS1, ZWILCH, RPL4, KIF23, KIF23-AS1, RPLP1, LARP6, PARP6, CD276, PML, SEMA7A, CLK3,
RPP25, COMMD4, AC105020.6, LOC101929408, UBE2Q2, PEAK1, HYKK, PSMA4, CHRNB4, ADAMTS7, MORF4L1, MESD, ENSG00000277782, CPEB1-AS1, SH3GL3, ENSG00000291159, SEC11A, PDE8A, DET1, ENSG00000173867, POLG, POLG-DT, TTLL13, ENSG00000261147, NGRN,
ENSG00000275674, ZNF774, ENSG00000272888, NR2F2, TTC23, SNRPA1, SNRPA1-DT, RHBDF1, RAB11FIP3, CAPN15, ENSG00000277142, PIGQ, ENSG00000282907, METTL26, WDR90, ENSG00000228201, METRN, CCDC78, CACNA1H, SPSB3, MEIOB, ZNF598, NTHL1, TSC2, E4F1,
RNPS1, ENSG00000260778, SRRM2, SRRM2-AS1, KREMEN2, TNFRSF12A, CLDN6, LOC124900372, ZSCAN10, ZNF213-AS1, ZNF213, NAA60, ENSG00000263212, IFT38, UBALD1, USP7, CLEC16A, ZC3H7A, AC010654.1, PARN, BFAR, PDXDC1, MARF1, MIR484, ARL6IP1,
ENSG00000260342, ENSG00000260352, COQ7, COQ7-DT, SYT17, KNOP1, IQCK, LDAF1, DNAH3, ABCA15P, SMG1P3, SCNN1G, ARHGAP17, LCMT1, LCMT1-AS1, KATNIP, GTF3C1, AC145285.3, ATP2A1, ATP2A1-AS1, ENSG00000205534, ENSG00000279583, SLC7A5P1, ENSG00000288632, ENSG00000238045,
PAGR1, KCTD13, ENSG00000247735, ZNF768, ENSG00000278922, CTF1, ENSG00000261487, ORAI3, VKORC1, ENSG00000255439, BCKDK, KAT8, AC135050.5, ZNF843, TGFB1I1, ENSG00000280132, RUSF1, RUSF1-DT, KRABD5, ZNF267, ENSG00000260782, GPT2, CBLN1, SYNAGE, NKD1,
SALL1, LOC105371256, RBL2, AKTIP, ENSG00000288753, SETD6, ENSG00000289004, ENSG00000245768, TK2, TRADD, FBXL8, NOL3, FHOD1, GFOD2, NUTF2, NRN1L, ENSG00000261884, SLC7A6, SLC7A6OS, PRMT7, TANGO6, UTP4, CHTF8, DERPC, VPS4A,
TERF2, NOB1, MTSS2, CMTR2, LOC102723786, ZNF19, ZNF821, LINC01572, AC009053.2, PDPR2P, ZNRF1, ZFP1, TMEM231, CMIP, MPHOSPH6, ENSG00000261029, MBTPS1, ENSG00000260018, KIAA0513, ENSG00000289551, KLHDC4, SLC7A5, BANP, SLC22A31, CDK10,
LINC02166, DRC4, URAHP, ABR, MYO1C, PRPF8, AC130343.2, MIR212, MIR132, ENSG00000229782, PELP1, PELP1-DT, PFN1, CAMTA2, AC004771.3, DHX33, ENSG00000262099, SMIM48, ENSG00000215067, RNASEK, DVL2, ELP5, CTDNEP1, NLGN2, TMEM256,
ENSG00000262481, WRAP53, CNTROB, TRAPPC1, SLC25A35, KRABD2, AC135178.4, RPL26, ENSG00000263809, ENSG00000288750, ELAC2, COX10, COX10-DT, MED9, SREBF1, DRG2, SHMT1, USP22, NEK8, FLOT2, AC024267.6, DHRS13, MYO18A, TP53I13, GIT1,
AC104564.4, AC005562.1, ENSG00000248121, ENSG00000290395, ENSG00000290928, CRLF3, UTP6, LIG3, RAD51D, ENSG00000267321, ZNHIT3, PIGW, MYO19, TADA2A, RPL23, SNORA21, MSL1, RAPGEFL1, EIF1, RAB5C, ENSG00000267261, ENSG00000267658, HSD17B1-AS1, TUBG2, PTGES3L-AARSD1,
RUNDC1, PTGES3L, RPL27, BRCA1, NBR1, ENSG00000267002, DUSP3, MPP2, ENSG00000261514, HDAC5, UBTF, RUNDC3A, ARHGAP27, ENSG00000291175, LINC02210, LINC02210-CRHR1, MAPT, KANSL1, ENSG00000291209, PHOSPHO1, FLJ40194, ZNF652-AS1, SPOP, ITGA3, PICART1,
LRRC59, ACSF2, SPATA20, SPAG9, SCPEP1, BRIP1, INTS2, ACE, PSMC5, FTSJ3, AXIN2, CEP112, ENSG00000266473, PSMD12, PRKAR1A, KCNJ2, KCNJ2-AS1, SOX9-AS1, SOX9, SLC39A11, VCF1, MTNAP1, ARMC7, NT5C, ENSG00000279035,
MIR3678, RECQL5, SAP30BP, H3-3B, TRIM47, SRP68, SPHK1, TMC6, ENSG00000267737, SOCS3, SOCS3-DT, CYTH1, CBX2, SLC38A10, ENSG00000278200, ENSG00000289140, MCRIP1, P4HB, SIRT7, HEXD, OGFOD3, FOXK2, AC144831.1, YES1, AP000894.4,
MYL12B, MYL12-AS1, TGIF1, MTCL1, RALBP1, CHMP1B, SPIRE1, ABHD3, SLC35D4, TAF4B, MAPRE2, INO80C, ENSG00000267140, ENSG00000289891, RPRD1A, TPGS2, KIAA1328, ARK2N, KATNAL2, CTIF, C18orf32, AC100778.3, MIR1539, ACAA2, SCARNA17,
ENSG00000252139, CXXC1, FECH, PMAIP1, RELCH, PIGN, DSEL, DSEL-AS1, TIMM21, FBXO15, ZNF407, ZNF407-AS1, ZNF516-AS1, PARD6G, ENSG00000267751, POLRMT, RNU6-2, ABCA7, POLR2E, ENSG00000288704, RPS15, UQCR11, ENSG00000267059, DOT1L, MIR6789,
LINC01775, THOP1, ZNF555, NFIC, TBXA2R, CACTIN-AS1, PIP5K1C, PIAS4, UBXN6, NRTN, ENSG00000289543, RANBP3, RANBP3-DT, GTF2F1, ENSG00000214347, MIR6790, ENSG00000267952, AC010336.3, LRRC8E, CERS4, CD320, ZNF562, ENSG00000196605, OLFM2, ANGPTL6,
DNMT1, MIR4322, S1PR2, TYK2, S1PR5, SPC24, DOCK6, ZNF627, ZNF441, ZNF440, ZNF433-AS1, ENSG00000286098, ZNF20, TNPO2, RNASEH2A, CALR, AC011446.3, MRI1, IL27RA, AC022098.2, PALM3, ENSG00000141858, ADGRL1-AS1, ADGRE3, ZNF333,
NOTCH3, ENSG00000279198, AP1M1, AC020911.3, KLF2, NR2F6, TMEM221, PGLS, PGLS-DT, IFI30, ISYNA1, ENSG00000288837, GMIP, CCNE1, PDCD5, CEP89, FAAP24, CEBPA, CEBPA-DT, AC010504.1, PDCD2L, ZNF181, AC020910.5, ENSG00000269303, TMEM147,
TMEM147-AS1, COX6B1, ENSG00000226510, LIN37, PROSER3, ZNF565, SIPA1L3, WDR87, AC005625.1, SIRT2, NFKBIB, FBXO17, PAF1, MED29, ENSG00000288919, FBL, PSMC4, AKT2, SERTAD1, AC010271.2, CYP2S1, AXL, DMAC2, ATP1A3, ENSG00000285505,
GSK3A, ENSG00000279539, ENSG00000268643, XRCC1, PINLYP, BCAM, ZNF296, KLC3, ERCC2, MIR330, EML2-AS1, ENSG00000267395, SYMPK, MYPOP, NOVA2, AC008622.2, AP2S1, SAE1, MIR3190, MIR3191, KPTN, ENSG00000268061, NAPA, RPL18, SEC1P,
CA11, FUT1, HSD17B14, NUCB1, FTL, NTF4, ENSG00000283663, GFY, SLC17A7, PIH1D1, ALDH16A1, FLT3LG, ENSG00000273189, RPL13A, TBC1D17, AKT1S1, IL4I1, ATF5, NUP62, KLK13, ENSG00000267905, ZNF701, ZNF320, ZNF321P, ENSG00000291131,
ZNF845, ZNF525, ENSG00000228323, CNOT3, TNNT1, TNNI3, HSPBP1, BRSK1, AC020922.4, SBK2, ZNF581, ZNF470, ZNF470-DT, ZNF460, ZNF460-AS1, ZNF547, TRAPPC2B, ENSG00000268133, ZSCAN18, ZNF8-ERVK3-1, ZNF8-DT, ZNF8, ZSCAN22, LOC105372480, RN7SL525P,
ENSG00000223751, LINC01115, EIPR1, TRAPPC12, LOC105373422, ODC1, ENSG00000257135, AC009486.2, LAPTM4A, ENSG00000223734, ATAD2B, ITSN2, NCOA1, ENSG00000289567, DTNB, RAB10, SLC35F6, CENPA, AGBL5, ABHD1, PREB, MPV17, ALK, LBH, GALNT14,
ENSG00000119812, PRKD3, PRKD3-DT, CYP1B1-AS1, CYP1B1, ENSG00000271443, HNRNPLL, SRSF7, MAP4K3, MAP4K3-DT, PKDCC, COX7A2L, MTA3, KCNG3, SRBD1, CRIPT, EPCAM, PPP4R3B-DT, PPP4R3B, REL, REL-DT, PUS10, PEX13, FAM161A, ENSG00000289247,
AC012368.1, AFTPH, ENSG00000260101, SPRED2, ETAA1, LINC01829, C1D, PCBP1-AS1, PRADC1, FBXO41, TPRKB, C2orf81, WDR54, ENSG00000159239, INO80B, INO80B-WBP1, TTC31, CCDC142, GCFC2, AC005034.6, TMEM150A, C2orf68, MRPS5, KANSL3, CNNM4,
INPP4A, FHL2, UXS1, BUB1, LOC105373554, CHCHD5, SLC20A1, INSIG2, BIN1, SFT2D3, SMPD4, MZT2B, PTPN18, MGAT5, MCM6, DARS1, DARS1-AS1, QTMAN, ACVR2A, KIF5C, NR4A2, GPD2, WDSUB1, MARCHF7, AC009961.1,
RBMS1, TANK, ENSG00000224467, ENSG00000213160, UBR3, DCAF17, METTL8, ATF2, MIR933, AC096649.1, FKBP7, ITPRID2, ENSG00000260742, DNAJC10, PMS1, ORMDL1, NEMP2, NEMP2-DT, NAB1, AC006460.2, STK17B, STRADB, TRAK2, AC064836.3, BMPR2,
ENSG00000289490, METTL21A, ATIC, PECR, TMEM169, USP37, CNOT9, BCS1L, ZNF142, RETREG2, ZFAND2B, ABCB6, STK11IP, FARSB, ACSL3, MRPL44, SERPINE2, MFF, MFF-DT, FBXO36, CAB39, LINC00471, COPS7B, EIF4E2, TIGD1,
MIR5001, EFHD1, GIGYF2, ATG16L1, ARL4C, ASB1, CAPN10, CAPN10-DT, SNED1, ENSG00000289555, BOK, LOC105373974, FAM110A, MRPS26, ADISSP, CENPB, AP5S1, RNF24, RASSF2, PLCB4, TASP1, SEL1L2, MACROD2, DZANK1, POLR3F,
NAPB, CST3, ENTPD6, NANP, ZNF337-AS1, TTLL9, NECAB3, AL121906.1, ZNF341, LOC124904890, DYNLRB1, GSS, MYH7B, MMP24OS, RBL1, AL136172.1, RPN2, MROH8, SRC, CTNNBL1, ZHX3, IFT52, Z98752.4, SERINC3, ADA,
SDC4, CD40, STAU1, DDX27, KCNB1, B4GALT5, SPATA2, CEBPB-AS1, PARD6B, FAM217B, PPP1R3D, AL357033.1, EEF1A2, HELZ2, ARFRP1, ZGPAT, MIR647, UCKL1, HSPA13, LTN1, ENSG00000156273, IFNAR2, IFNAR2-IL10RB, SLC5A3, MRPS6,
ENSG00000272657, ENSG00000255568, HMGN1, GET1, GET1-SH3BGR, ABCG1, NDUFV3, CSTB, RRP1, PTTG1IP, ENSG00000289009, COL6A2, ENSG00000227438, IL17RA, LINC01664, CECR2, SEPTIN5, TXNRD2, COMT, TMEM191A, P2RX6, ZNF70, SMARCB1, MIF, LRRC75B,
SGSM1, TPST2, KREMEN1, GAS2L1, ZMAT5, UQCR10, MTMR3, RNF215, MORC2, TUG1, FBXO7, RBFOX2, SH3BP1, ENSG00000285304, GCAT, ANKRD54, ENSG00000291015, DMC1, SNORD43, RPS19BP1, ADSL, ENSG00000284431, SLC25A17, MIR1281, L3MBTL2,
NDUFA6, NDUFA6-DT, LINC01315, SERHL2, POLDIP3, Z93241.1, RNU12, CYB5R3, BIK, EFCAB6, PNPLA3, SAMM50, LOC124905134, TBC1D22A, TRCR1, NCAPH2, LMF2, LOC124906209, ARL8B, EDEM1, AC026202.2, AC026202.3, JAGN1, AC022007.1, IRAK2,
ENSG00000272410, TBC1D5, NGLY1, OSBPL10, ZNF860, CMTM8, AC097639.1, CMTM6, CNOT10, SCN5A, RPSA, ZNF621, TRAK1, SNRK, TMEM42, MIR564, TMEM158, LIMD1, FYCO1, ENSG00000288717, CCDC12, SETD2, ENSG00000227398, ELP6, ENSG00000228350,
PRKAR2A, PRKAR2A-AS1, SLC25A20, IMPDH2, AC137630.3, USP4, GPX1, RHOA, TCTA, ENSG00000290318, GMPPB, IP6K1, TRAIP, MON1A, RBM6, LINC03143, RASSF1, RASSF1-AS1, NPRL2, CYB561D2, ENSG00000272104, HEMK1, MANF, ENSG00000288988, ABHD14A-ACY1,
ABHD14A, ENSG00000272762, RPL29, WDR82, PRKCD, ACTR8, AC097358.2, IL17RD, FLNB, ABHD6, PTPRG-AS1, ATXN7, SCAANT1, MITF, FAM86DP, LINC02018, CADM2, CRYBG3, ENSG00000282527, TBC1D23, AC129803.1, TMEM45A, NXPE3, NECTIN3, ENSG00000242242,
ATP6V1A, NAA50, EAF2, IQCB1, SLC49A4, SEC22A, HACD2, ENSG00000239523, CCDC14, KALRN, ITGB5, OSBPL11, KLF15, TXNRD3, PLXNA1, EEFSEC, RPN1, CNBP, LOC105374101, ENSG00000206417, PLXND1, ATP2C1, NCK1, NCK1-DT, SPSB4,
PXYLP1, ATP1B3, XRN1, TRPC1, AC072028.1, DIPK2A, WWTR1-AS1, WWTR1, RNF13, SERP1, EIF2A, RNA5SP146, MFSD1, AC080013.5, SMC4, NMD3, PDCD10, MFN1, SOX2, ENSG00000289435, ATP11B, ENSG00000240063, SNHG33, ABCF3, MAGEF1,
LOC107986163, MAP3K13, ETV5, DNAJB11, TBCCD1, EIF4A2, AC112907.3, ST6GAL1, IL1RAP, TMEM44, ENSG00000229334, LSG1, LOC124909475, UBXN7, PAK2, SENP5, ENSG00000289446, MELTF, DLG1, DLG1-AS1, ATP5ME, MYL5, FGFRL1, CTBP1, CTBP1-DT,
ASPNAT, MXD4, CFAP99, TNIP2, JAKMIP1, C4orf50, LOC105369250, FAM86MP, AC105916.1, NCAPG, DCAF16, ENSG00000289201, PI4K2B, TBC1D19, KLF3, ENSG00000231160, AC104066.4, ERVMER34-1, SRD5A3, ENSG00000288695, CEP135, REST, RUFY3, AC009570.1, DCK,
SCARB2, SEPTIN11, ENSG00000289586, PAQR3, ENSG00000249307, HNRNPD, ENSG00000272677, HPSE, CDS1, MAPK10, PTPN13, KLHL8, PYURF, PIGY, PIGY-DT, TIGD2, ENSG00000245322, SLC39A8, SLC9B1, CYP2U1, FAM241A, TIFA, ZGRF1, LARP7, SEC24D,
CCNA2, SPRY1, MFSD8, ABHD18, NDUFC1, NAA15, ELMOD2, NOAZFP, USP38, USP38-DT, ENSG00000151611, TMEM184C, ENSG00000251298, NR3C2, FHIP1A, FHIP1A-DT, MND1, TMEM131L, HPF1, AGA, DCTD, WWC2, WWC2-AS2, IRF2, UFSP2,
CFAP96, SLC9A3-OT1, ENSG00000225138, CEP72, ENSG00000249650, MRPL36, CMBL, ROPN1L, ENSG00000250600, DAP-DT, DAP, ZNF622, ENSG00000289112, PDZD2, TARS1, ENSG00000249572, RAI14, NUP155, PTGER4, ENSG00000289540, TTC33, ITGA2, ARL15, ENSG00000288957, PLPP1,
AC008937.1, PLK2, ERCC8, NDUFAF2, SMIM15, ENSG00000251279, NLN, SGTB, ERBIN, CCNB1, AC010273.2, CENPH, ENSG00000280187, KGD4, AK6, RAD17, TAF9, MCCC2, ENSG00000285804, PTCD2, ENSG00000249085, ANKRA2, UTP15, HMGCR, AC008897.2,
F2RL1, ENSG00000289924, TBCA, ENSG00000289462, TMEM161B, TMEM161B-DT, CETN3, CETN3-AS1, ARB2A, ARB2A-DT, CHD1, LOC100289230, PAM, CAMK4, CCDC112, SNX24, PRRC1, RAD50, HSPA4, ENSG00000279691, AC113410.4, SAR1B, DDX46, PCBD2, ENSG00000279799,
FAM13B, ENSG00000246323, KDM3B, CTNNA1-AS1, CTNNA1, SIL1, SPATA24, DNAJC18, LOC124900193, ENSG00000254363, HBEGF, ANKHD1-DT, TMCO6, ENSG00000288892, TAF7, ENSG00000288095, ARAP3, ENSG00000289478, NDFIP1, RBM22, CNOT8, LSM11, LINC02202, ADRA1B, NPM1,
DUSP1, ENSG00000288737, ATP6V0E1, BNIP1, ENSG00000253172, CPLX2, NOP16, HIGD2A, FAF2, N4BP3, ENSG00000289390, MGAT4B, SQSTM1, MRNIP, MRNIP-DT, MAPK9, MAPK9-DT, FOXC1, LINC01011, ENSG00000271361, ENSG00000288612, SLC22A23, BMP6, TXNDC5, BLOC1S5,
BLOC1S5-TXNDC5, SLC35B3, ENSG00000285219, TMEM14B, TMEM14B-DT, ENSG00000272162, SMIM13, NOL7, ENSG00000261071, ENSG00000271888, JARID2-AS1, NUP153, ENSG00000272269, H1-4, ENSG00000291338, ABT1, ZNF322, ZNF184, AL021918.5, ZSCAN9, RPP21, HLA-E, MRPS18B, PPP1R10, ATAT1,
PPP1R18, TCF19, CCHCR1, MICB, ATP6V1G2-DDX39B, C6orf47, MSH5, MSH5-SAPCD1, VARS1, HSPA1B, ENSG00000289829, NEU1, ATF6B, SLC39A7, RXRB, RGL2, ENSG00000289100, CUTA, ZNF76, TEAD3, LHFPL5, TBC1D22B, TMEM217, TMEM217B, SAYSD1,
KCNK5, MOCS1, TUBBP9, TOMM6, TBCC, PPP2R5D, PPP2R5D-DT, RRP36, CUL9, ABCC10, TJAP1, SLC35B2, TNFRSF21, CENPQ, MMUT, DST, KIAA1586, SMAP1, LINC00472, CDC50A, TMEM30A-DT, HMGN3, NT5E, SNX14, SNHG5,
ZNF292, AKIRIN2, RNGTT, EPHA7, ENSG00000289081, HACE1, PRDM1, BEND3, PDSS2, SEC63, ENSG00000272476, SNX3, ENSG00000286562, ARMC2, GOPC, ASF1A, MCM9, AL137009.1, PKIB, NCOA7, RNF146, TBPL1, LOC128092253, AHI1, AHI1-DT,
MAP7, MAP7-AS1, MAP3K5, TNFAIP3, ENSG00000237499, HEBP2, ENSG00000215878, CCDC28A, CCDC28A-AS1, CITED2, LTV1, PLAGL1, STX11, STXBP5-AS1, SAMD5, PPIL4, RAET1E-AS1, DCPH1, RMND1, TFB1M, TMEM181, MRPL18, TCP1, WDR27, C6orf120,
ENSG00000285733, PHF10, AL354892.1, AC073957.1, PSMG3, PSMG3-AS1, BRAT1, AC072054.1, RADIL, TNRC18, FSCN1, RNF216, RAC1, LOC124901582, ZNF316, TSPAN13, POLR1F, CDCA7L, MALSU1, ENSG00000288962, NFE2L3, HOXA4, HOXA13, ENSG00000243766, ENSG00000276609,
HIBADH, TAX1BP1, TAX1BP1-AS1, MTURN, NOD1, AVL9, KBTBD2, DPY19L1, SEPTIN7, BLVRA, UBE2D4, DBNL, ENSG00000288746, FASTKD4, FIGNL1, ENSG00000290114, NIPSNAP2, ZNF680, ENSG00000239985, CCT6A3P, ZNF92, VKORC1L1, TPST1, RABGEF1P1, TYW1,
BUD23, DNAJC30, STX1A, SRRM3, ZP3, CCDC146, ENSG00000214439, ENSG00000291121, CROT, TP53TG1, ENSG00000273623, ENSG00000276185, DYNC1I1, BRI3, NPTX2, ENSG00000288889, TRRAP, MBLAC1, AC073842.2, TSC22D4, TRIP6, MIR6875, UFSP1, PRKRIP1, PUS7,
ING3, GPR37, ZNF800, GCC1, SND1, ENSG00000240790, TNPO3, TPI1P2, TSPAN33, SMKR1, KLHDC10, LINC-PINT, MTPN, KLRG2, ZYX, FAM131B-AS2, TPK1, CUL1, AC005229.4, EZH2, ZNF786, ZNF282, ZNF746, KRABD3, REPIN1,
KCNH2, ABCB8, FASTK, TMUB1, CHPF2, PRKAG2, GALNT11, Metazoa_SRP, ACTR3B, ENSG00000289146, PAXIP1, PAXIP1-DT, PRAG1, CLDN23, ERI1, TNKS, FDFT1, AC069185.1, FAM86B1, AC145124.1, ZDHHC2, INTS10, ATP6V1B2, LOC105379321, PNMA2,
ZNF395, DUSP4, ENSG00000285601, GTF2E2, GSR, MAK16, PLPP5, FGFR1, GPAT4, ENSG00000253133, KAT6A, SLC20A2, SMIM19, RNF170, HOOK3, RB1CC1, ENSG00000288818, MRPL15, GGH, CSPP1, COPS5, LACTB2, XKR9, ENSG00000285579, ZC2HC1A,
ENSG00000286675, HEY1, MRPS28, TPD52, FABP5, IMPA1, ZFAND1, LRRCC1, PIP4P2, OTUD6B, OTUD6B-AS1, TP53INP1, CFAP418, CFAP418-AS1, MTERF3, PTDSS1, LAPTM4B, POLR2K, ENSG00000253669, EIF3H, RAD21, RAD21-AS1, MIR3610, MED30, DSCC1,
DEPTOR, ENSG00000245330, TBC1D31, MYC, LOC124902026, ZFAT, AGO2, ENSG00000280303, SLC45A4, TSNARE1, AC134682.1, RHPN1-AS1, MAFA, MROH6, EEF1D, HSF1, BOP1, CPSF1, AC233992.3, TMEM276-ZFTRAF1, TMEM276, ZNF251, COMMD5, PUM3, ENSG00000289552,
AL353151.2, PLGRKT, CD274, SNAPC3, SH3GL2, MLLT3, MIR31HG, C9orf72, TOPORS, ENSG00000288684, APTX, DNAJA1, B4GALT1, B4GALT1-AS1, UBAP1, ENHO, VCP, RUSC2, TESK1, LOC101926948, ARHGEF39, GBA2, RGP1, HINT2, MELK,
FRG1HP, PTAR1, C9orf85, ZFAND5, ENSG00000288865, RFK, VPS13A, VPS13A-AS1, TLE4, TLE1, TLE1-DT, NAA35, GOLM1, CTSL, CDK20, CKS2, SECISBP2, ZNF169, AOPEP, AL157936.1, PTCH1, ERCC6L2-AS1, ERCC6L2, CDC14B, TDRD7,
AL512590.3, NANS, AL359710.1, STX17, ENSG00000255145, ELP1, ABITRAM, PALM2AKAP2, ECPAS, PTBP3, KIAA1958, ENSG00000230185, FKBP15, SLC31A1, HDHD3, POLE3, C9orf43, WHRN, ATP6V1G1, TTLL11, STRBP, DENND1A, NR6A1, ENSG00000289285, ZBTB34,
SLC2A8, STXBP1, ST6GALNAC6, SLC27A4, URM1, SPTAN1, LOC101929270, DYNC2I2, ENSG00000204055, TOR1B, GPR107, ENSG00000289226, ASS1, UCK1, SETX, GFI1B, MED22, RPL7A, SLC2A6, SARDH, VAV2, WDR5, ENSG00000273249, RNU6ATAC, RXRA,
COL5A1, TMEM250, SNAPC4, PMPCA, ENTR1, DIPK1B, FBXW5, C8G, ENTPD2, NRARP, PLCXD1, TBL1X, PRPS2, RAB9A, GEMIN8, SYAP1, REPS2, SCML1, BCLAF3, SAT1, SAT1-DT, LOC127933115, CXorf58, APOO, KLHL15,
ENSG00000238123, CASK, MAOA, KDM6A, RP2, UBA1, WAS, PLP2, HUWE1, FAM120C, FGD1, MAGED2, APEX2, RRAGB, SPIN2B, AL022157.1, SPIN4, STARD8, EFNB1, KIF4A, PDZD11, LOC105373244, NONO, SLC25A53, MORC4,
NXT2, ACSL4, ENSG00000289365, IL13RA1, PGRMC1, UPF3B, LAMP2, CUL4B, STK26, PHF6, LINC00629, PABIR2, EOLA1, ENSG00000241489, EOLA2, EOLA2-DT, MTM1, DUSP9, NAA10, RPL10, GDI1, SLC10A3, MPP1, CMC4, BRCC3,
MTCP1, AL590822.1, LOC124903824, PLCH2, TP73, GFOD3P, SMIM1, CEP104, DFFB, RNF207, ENSG00000226944, ESPN, SLC45A1, PEX14, TARDBP, FBXO2, FBXO44, VPS13D, DHRS3, ENSG00000288927, CLCNKB, CPLANE2, NBPF1, CROCCP2, MRTO4,
EMC1, OTUD3, CAMK2N1, KIF17, SYF2, AL031432.4, SELENON, PAQR7, PAFAH2, PPP1R8, ENSG00000286433, THEMIS2, RCC1, TMEM200B, SNRNP40, ZCCHC17, TINAGL1, ENSG00000229167, HPCA, TMEM35B, ENSG00000284773, NCDN, KIAA0319L, C1orf216, AL139286.2,
MRPS15, MEAF6, SNIP1, EPHA10, MANEAL, MACF1, MYCL, PPT1, ZMYND12, PPCS, CFAP144, EBNA1BP2, CFAP57, MIR6733, MED8, SZT2, ARTN, DMAP1, AL592166.1, SNORD55, HECTD3, KLHL27, MAST2, MOB3C, FOXD2,
MAGOH, MAGOH-DT, DHCR24, ENSG00000233203, AC096536.2, DOCK7, DOCK7-DT, LINC00466, FOXD3, FOXD3-AS1, PGM1, DNAI4, ENSG00000289394, SERBP1, AL353771.1, ST6GALNAC3, ZZZ3, FUBP1, MCOLN2, HS2ST1, SELENOF, ZNF644, TGFBR3, BTBD8, RPL5,
DIPK1A, ENSG00000289544, SLC44A3, SLC44A3-AS1, AL356488.2, SCARNA2, PSMA5, GNAI3, ENSG00000290117, GSTM4, KCNC4-DT, MOV10, CSDE1, VANGL1, PTGFRN, AL157904.1, WDR3, GDAP2, WARS2, WARS2-AS1, PHGDH, GPHRA, NBPF25P, POLR3C, RNF115,
LIX1L-AS1, RBM8A, ENSG00000280778, ENSG00000289565, ACP6, GPHRB, BOLA1, VPS45, ENSG00000285184, RNU2-17P, RPRD2, SETDB1, CERS2, RFX5, RFX5-AS1, S100A16, SNAPIN, RAB13, ENSG00000285641, FLAD1, TRIM46, MTX1, GBA1, ASH1L, ENSG00000203761,
MEX3A, NAXE, CRABP2, PRCC, LRRC71, SNHG28, LOC124904434, KCNJ10, DCAF8, DCAF8-DT, PPOX, ENSG00000290115, DUSP12, OLFML2B, UHMK1, POU2F1, ENSG00000272205, SFT2D2, SLC19A2, Z99572.1, DARS2, CENPL, COP1, ENSG00000236021, LHX4,
IPO9, IPO9-AS1, TMEM183A, CDK18, SLC45A3, RUMY1, SRGAP2, MAPKAPK2, CR1L, CD46P1, CD46, HHAT, KCNH1, ENSG00000234233, DTL, INTS7, RPS6KC1, SMYD2, PTPN14, CENPF, LYPLAL1, LYPLAL1-DT, C1orf115, TP53BP2, ENSG00000288999,
SEPTIN7P13, ENSG00000291068, CDC42BPA, JMJD4, WNT9A, LOC124904535, NID1, HEATR1, SDCCAG8, ZNF496, ZNF496-DT, ENSG00000289728, PFKP, KLF6, ENSG00000288755, KIN, ATP5F1C, ENSG00000289585, CDNF, HSPA14, MSANTD7, NSUN6, MIR1915, SKIDA1, AL358780.1,
BMI1, ACBD5, WAC, SVIL, EPC1, ENSG00000233825, ZNF248, ENSG00000236514, ENSG00000259869, RET, ENSG00000230555, ZNF32, DEPP1, DKK1, PRKG1-AS1, LINC00845, JMJD1C, JMJD1C-AS1, TYSND1, LRRC20, PALD1, GLUD1P3, ZSWIM8, SHLD2, KLLN,
MLDHR, PANK1, KIF20B, AL157400.3, RPP30, HECTD2, NOC3L, ENTPD1-AS1, AL355490.2, MORN4, NKX2-3, LZTS2, OGA, FBXL15, PDCD11, ATP5MK, GSTO1, GSTO2, MIR4482, SMNDC1, SHTN1, AC023283.1, SFXN4, RGS10, FGFR2,
TACC2, PLEKHA1, FANK1, MGMT, ENSG00000235010, PKP3, DEAF1, EPS8L2, IGF2, CDKN1C, NAP1L4, OSBPL5, TRIM3, ARFIP2, TIMM10B, ENSG00000283977, TAF10, ZNF215, AC087280.2, NRIP3, NRIP3-DT, EIF4G2, DKK3, PARVA, RRAS2,
CYP2R1, RPS13, NUCB2, HPS5, GTF2H1, PRMT3, KIF18A, METTL15, DNAJC24, DCDC1, RCN1, TCP11L1, ALKBH3, ENSG00000246250, ACCS, TP53I11, CHST1, MAPK8IP1, CHRM4, NR1H3, UBE2L6, SERPING1, ZDHHC5, TKFC, DDB1,
TMEM138, CYB561A3, LRRC10B, MIR4488, LOC101927495, MIR1908, INCENP, AP002793.1, INTS5, TMEM223, MIR6514, TEX54, WDR74, RNU2-2, VEGFB, AP001453.1, CCDC88B, CDC42BPG, ARL2, ARL2-SNX15, TM7SF2, ENSG00000278144, BANF1, EIF1AD, YIF1A,
SYT12, ALDH3B1, CCND1, FADD, SHANK2, RNF121, XNDC1N, XNDC1N-ZNF705EP-ALG1L9P, LAMTOR1, ANAPC15, PDE2A, PDE2A-AS1, FCHSD2, P2RY2, LOC124902709, FAM168A, PAAF1, COA4, P4HA3, P4HA3-AS1, AP001372.1, MIR548AL, RNF169, DGAT2, DGAT2-DT,
LRRC32, NARS2, DDIAS, CREBZF, CTSC, LOC101929174, PANX1, TMEM123, TMEM123-DT, NPAT, ATM, C11orf65, POGLUT3, DDX10, IL10RA, KMT2A, TMEM25, TTC36-AS1, ARCN1, ENSG00000255239, ABCG4, USP2, UBASH3B, ROBO3, STT3A,
KCNJ5-AS1, ACAD8, THYN1, FOXM1, RHNO1, FERRY3, RAD51AP1, PLEKHG6, NOP2, PTPN6, GABARAPL1, STYK1, DUSP16, ATF7IP, ENSG00000244573, ENSG00000290040, STRAP, PLEKHA5, TM7SF3, MRPS35, ENSG00000256377, BICD1, BICD1-AS1, FGD4, PRICKLE1,
AC121338.2, ASB8, ADCY6, ADCY6-DT, RND1, LMBR1L, C1QL4, DNAJC22, TMBIM6, CSRNP2, TFCP2, POU6F1, SCN8A, TAMALIN, SLC61A1, PRR13, ENSG00000257379, ENSG00000273046, SUOX, AC073896.4, NACA, LRP1, NXPH4, KIF5A, ARHGEF25,
AGAP2, MARCHF9, CYP27B1, PPM1H, TBK1, HELB, YEATS4, FRS2, FAABTP, NAP1L1, AC010201.3, CDK17, TMPO, TMPO-AS1, UTP20, ARL1, CHPT1, UQCC6, ABTB3, ENSG00000258072, ANAPC7, TCTN1, ATXN2, ATXN2-AS, MAPKAPK5,
MAPKAPK5-AS1, ENSG00000292259, RASAL1, LINC00173, ENSG00000290033, TESC, ENSG00000258285, KSR2, WSB2, VSIG10, GCN1, KDM2B, LINC02985, HIP1R, VPS37B, RILPL2, ENSG00000274874, SLC15A4, MMP17, AC131212.1, CHFR, ENSG00000236617, ZNF140, ZNF891, ZNF10,
ENSG00000256825, ZNF268, IL17D, AL161772.1, LATS2, ENSG00000234685, ENSG00000262619, MIPEP, PCOTH, PARP4, ATP12A, NUP58, AL590787.1, GTF3A, PAN3, UBL3, RFXAP, MTRF1, RGCC, LRCH1, SUCLA2-AS1, MED4, FNDC3A, AL161421.1, CDADC1,
ENSG00000288743, CAB39L, SETDB2, ENSG00000176124, ENSG00000275559, ENSG00000276089, RNASEH2B, ENSG00000233672, DIAPH3, TDRD3, NDFIP2, NDFIP2-AS1, UGGT2, GGACT, ARGLU1, ENSG00000272274, AL162497.1, TUBGCP3, MCF2L, F10-AS2, PCID2, CUL4A, TFDP1, TMEM255B, RASA3
